PFOCR Pathway Figure Associations 2023
Organism: Homo sapiens
Source: Harmonizome

PMC321431__F10: ATF2, ATF3, ATF4, ATF6
  Cascade of transcription factors that induce stress gene expression in response to eIF2A phosphorylation (Pathway Figure Optical Character Recognition, )
PMC3185763__F1: BAX, BID, CD4, CXCR4, FADD, FAS
  Extrinsic (death receptor-mediated) and intrinsic (mitochondria-mediated) pathways that lead to apoptosis of HIV infected helper T cells (Pathway Figure Optical Character Recognition, )
PMC2889025__F4: ATM, ATR, MDM2, PDK1, PDK2, PTEN
  Crosstalk between the PI3K/AKT pathway and p53 activation: Potential stratagies for combined radiosensitization (Pathway Figure Optical Character Recognition, )
PMC3158628__F1: AJUBA, CDC25B, CDC25C, PLK1
  Unlinking of the Golgi ribbon during G2 inhibits the recruitment and activation of Aur-A at the centrosome trough a novel mechanism (Pathway Figure Optical Character Recognition, )
PMC1904333__F2: HAMP, HFE, IL6R, SMAD4, STAT3, TFR2
  Hepcidin regulation: ironing out the details (Pathway Figure Optical Character Recognition, )
PMC2769199__F8: IRF3, MAL, MYD88, TLR2, TLR3, TLR4
  Selective modulation of TLR4-activated inflammatory responses by altered iron homeostasis in mice (Pathway Figure Optical Character Recognition, )
PMC2758485__F1: BBS4, VANGL2, WNT11
  Wnt/PCP signaling and its effects on organogenesis (Pathway Figure Optical Character Recognition, )
PMC2787631__F7: EGFR, PDK1, PDK2, PTEN
  Working model of PKA's role in trastuzumab resistance (Pathway Figure Optical Character Recognition, )
PMC2919366__F4: IFNG, SOCS3, STAT3
  STAT3 signaling pathway (Pathway Figure Optical Character Recognition, )
PMC2818233__F2: CUL3, DAXX, PDX1, RBX1, SPOP
  Nuclear phosphoinositide-mediated stress response pathway (Pathway Figure Optical Character Recognition, )
PMC2663984__F5: APC, LRP5, LRP6
  Expanded canonical Wnt/GSK3 signaling pathway (Pathway Figure Optical Character Recognition, )
PMC2729314__F2: APC, LRP6, STOM
  Wnt signaling network (Pathway Figure Optical Character Recognition, )
PMC3069928__F1: IGF1, IGFBP3, IRS1, IRS2, PDK1
  Biological actions of IGF-1 are mediated by IGF-1R and modulated by IGFBPs (Pathway Figure Optical Character Recognition, )
PMC2792482__F3: IRF3, NOD2, TLR3, TLR4, TNF
  Integration of lipid metabolic and inflammatory signaling in macrophages by LXRs (Pathway Figure Optical Character Recognition, )
PMC3077584__F6: APOA1, JAK2, STAT3, TLR4
  The effects of apoA-I on TNFA mRNA stabilization in LPS-stimulated macrophages (Pathway Figure Optical Character Recognition, )
PMC2666541__F1: APC, KRAS, MYC, SAT1
  (panel A) ODC expression is regulated by a number of signaling pathways (Pathway Figure Optical Character Recognition, )
PMC2697824__F3: ATM, ATR, CDC25A, EGFR, RAD51
  Improving gemcitabine-mediated radiosensitization using molecularly targeted therapy: A review (Pathway Figure Optical Character Recognition, )
PMC2516940__F2: IRF3, MAL, MYD88, TBK1, TLR4
  Sepsis and insights from clinical trials (Pathway Figure Optical Character Recognition, )
PMC2483283__F5: BCAT1, BCAT2, IVD, MCC
  Leucine degradation pathway in mitochondria (Pathway Figure Optical Character Recognition, )
PMC1862519__F1: BDNF, GAB1, GRB2, PI3, SHE
  Intracellular signaling cascades activated by BDNF-stimulated autophosphorylation of TrkB receptors may affect prominent pathways responsible for elevations of intracellular Ca2+ levels in neurons (Pathway Figure Optical Character Recognition, )
PMC1190355__F8: IRAK4, MYD88, TOLLIP, TRAF6
  A model of IRAK1c regulation of inflammation (Pathway Figure Optical Character Recognition, )
PMC1350949__F7: ATM, ATR, BAX, CASP3, CASP9
  Proposed model of the HCMV-induced apoptotic signaling pathways (Pathway Figure Optical Character Recognition, )
PMC2701191__F4: CD2AP, TAB1, TGFB3
  Regulation of cell junction dynamics by cytokines in the testis - a molecular and biochemical perspective (Pathway Figure Optical Character Recognition, )
PMC2647162__F1: ADAM10, APP, BACE1
  APP processing and the production of the amyloidB peptides (Pathway Figure Optical Character Recognition, )
PMC3087179__F5: IL13RA1, IL13RA2, STAT6
  IL-4R Drives Dedifferentiation, Mitogenesis and Metastasis in Rhabdomyosarcoma (Pathway Figure Optical Character Recognition, )
PMC1304643__F2: ADA, ADO, GAPDH, KIN, TK2, TKT
  Probability flux distributions for human red blood cell (Pathway Figure Optical Character Recognition, )
PMC2172900__F9: IDH1, IDH2, MKS1
  A model of how the Tor1/2 and Lst8 proteins affect amino acid biosynthesis and Gap1p sorting (Pathway Figure Optical Character Recognition, )
PMC2765277__F3: ASPA, CIT, MAL
  Scheme of part of the central metabolism of E (Pathway Figure Optical Character Recognition, )
PMC1808970__F3: AIRE, RELA, RELB
  AIRE expression is controlled by the lymphotoxin pathway (Pathway Figure Optical Character Recognition, )
PMC1895551__F1: BAD, CASP3, GRB2
  Prosurvival signaling pathways and their downstream targets (Pathway Figure Optical Character Recognition, )
